GATAD2A
Homo sapiens, Enrichr library BioPlex 2017

Set type: proteins that physically interact with the named protein or belong to its complex
Resource: http://bioplex.hms.harvard.edu/

Genes (24):
- CHD5 (chromodomain helicase DNA binding protein 5)
- MTA1 (metastasis associated 1)
- RBBP4 (RB binding protein 4, chromatin remodeling factor)
- ZNF219 (zinc finger protein 219)
- MTA2 (metastasis associated 1 family member 2)
- FAM219A (family with sequence similarity 219 member A)
- CDK2AP1 (cyclin dependent kinase 2 associated protein 1)
- APPBP2 (amyloid beta precursor protein binding protein 2)
- ZNF592 (zinc finger protein 592)
- ZBTB46 (zinc finger and BTB domain containing 46)
- ZNF687 (zinc finger protein 687)
- PHF20L1 (PHD finger protein 20 like 1)
- PSME3 (proteasome activator subunit 3)
- IKZF1 (IKAROS family zinc finger 1)
- MTA3 (metastasis associated 1 family member 3)
- CHD4 (chromodomain helicase DNA binding protein 4)
- MBD3 (methyl-CpG binding domain protein 3)
- MBD2 (methyl-CpG binding domain protein 2)
- RBBP7 (RB binding protein 7, chromatin remodeling factor)
- ZMYND8 (zinc finger MYND-type containing 8)
- MBD3L1 (methyl-CpG binding domain protein 3 like 1)
- HDAC1 (histone deacetylase 1)
- CHD3 (chromodomain helicase DNA binding protein 3)
- CPNE5 (copine 5)
